Organism: Homo sapiens
Source: DSigDB
Evidence: text mining of abstracts

Genes named with it (1):
- MPO (myeloperoxidase): PMID 20400322, 23076569, 20396890, 23354497, 22016997

Compound: Indole-3-butyric acid
